CL-87975
Homo sapiens, Probes & Drugs

Targets (5):
- ALDH1A1 (aldehyde dehydrogenase 1 family member A1): biochemical pActivity 4.65
- GAA (alpha glucosidase): biochemical pActivity 4.45
- GLA (galactosidase alpha): biochemical pActivity 4.45
- HPGD (15-hydroxyprostaglandin dehydrogenase): biochemical pActivity 4.55
- KDM4E (lysine demethylase 4E): biochemical pActivity 4.5
